Ciliary dyskinesia-bronchiectasis
Homo sapiens, Enrichr library Rare Diseases AutoRIF ARCHS4 Predictions

Set type: genes associated with a disease
Resource: https://amp.pharm.mssm.edu/geneshot/

Genes (200):
ABCA13, ADGB, ADH7, AGBL2, AK8, ALDH3B1, ALOX15, ANKRD66, APOBEC4, ARMC3, ATP2C2, BBOF1, BPIFB1, C11orf16, C11orf97, C1orf87, C6orf118, C7orf57, CABCOCO1, CACNG6, CAPS, CAPSL, CC2D2A, CCDC146, CCDC17,
CCDC187, CCDC190, CCDC33, CCDC40, CCDC60, CCDC78, CD164L2, CDHR3, CDHR4, CELSR1, CETN2, CFAP100, CFAP126, CFAP141, CFAP144, CFAP157, CFAP184, CFAP206, CFAP221, CFAP263, CFAP276, CFAP43, CFAP44, CFAP45, CFAP46,
CFAP52, CFAP53, CFAP57, CFAP65, CFAP70, CFAP73, CFAP90, CFAP91, CFAP99, CHST9, CIBAR2, CIMAP3, CIMIP1, CIMIP2B, CLIC6, CLXN, CNGA4, CR392000.1, CRACDL, CROCC, CROCC2, CXCL17, CYP2F1, CYP4B1, DCDC2B,
DENND2B, DNAAF1, DNAAF3, DNAH10, DNAH11, DNAH12, DNAH2, DNAH3, DNAH5, DNAH6, DNAH7, DNAH9, DNAI1, DNAI2, DNAI3, DNAI7, DNAJA4, DNALI1, DRC1, DRC3, DRC7, DRC9, DTHD1, DYDC2, DYNLRB2,
DZIP1L, ECRG4, ECT2L, EFHC1, ENKUR, ERICH3, FAM216B, FAM81B, FANK1, FHAD1, FOXJ1, FRMPD2, GAS2L2, GSTA2, HOATZ, HYDIN, IFT140, IFT172, KIF19, LDLRAD1, LOC102723475, LRRC10B, LRRC23, LRRC43, LRRC46,
LRRC71, MAP3K19, MAPK15, MARCHF10, MDH1B, MORN5, MS4A8, MSMB, MUC15, MUC4, NEK10, NEK11, NHLRC4, NSUN7, NWD1, ODAD1, ODAD2, ODAD3, ODAD4, PIERCE1, PLEKHG7, PLEKHS1, PPIL6, PRR29, RFX3,
RIBC1, ROPN1L, RP1, RP11-467J12.4, RSPH1, RSPH4A, SAXO2, SAXO4, SCGB1A1, SCGB3A1, SLC22A4, SLC44A4, SNTN, SPA17, SPAG17, SPAG6, SPAG8, SPATA18, SPATS1, SPEF1, SPEF2, SPMIP6, SRD5A2, STOML3, TCTN1,
TEKT1, TEKT2, TEKT4, TEX26, TIPE1, TMEM190, TMEM231, TMEM232, TOGARAM2, TPPP3, TSNAXIP1, TSPAN1, TSPAN19, TTC21A, TTC29, TTLL9, TUBA4B, UBXN10, VWA3A, VWA3B, WDR38, WFDC2, WFDC6, ZBBX, ZMYND10
